# stem cell development (GO:0048864)

Organism: Drosophila melanogaster
Source: FlyEnrichr library GO Biological Process 2018
Set type: genes annotated to a Gene Ontology biological process

Genes (21):
- abd-A (abdominal A)
- Antp (Antennapedia)
- arm (armadillo)
- brat (brain tumor)
- cas (castor)
- D (Dichaete)
- dpn (deadpan)
- ems (empty spiracles)
- klu (klumpfuss)
- mid (midline)
- N (Notch)
- nab (nab)
- numb (numb)
- pdm2 (POU domain protein 2)
- qless (qless)
- Rbp6 (RNA-binding protein 6)
- sqz (squeeze)
- svp (seven up)
- tll (tailless)
- vnd (ventral nervous system defective)
- wg (wingless)
